Organism: Drosophila melanogaster
Source: Alliance of Genome Resources curated wild-type expression

Genes expressed here (6):
- Dop2R (Dopamine 2-like receptor): (third instar larval stage, immunohistochemistry) PMID:17443795
- en (engrailed): (third instar larval stage, in situ reporter) PMID:9187141
- Pburs (Partner of Bursicon): (third instar larval stage, immunohistochemistry) PMID:15703293; (third instar larval stage, RNA in situ) PMID:15703293
- hh (hedgehog): (third instar larval stage, in situ reporter) PMID:9187141
- wg (wingless): (third instar larval stage, in situ reporter) PMID:9187141
- ptc (patched): (third instar larval stage, in situ reporter) PMID:9187141

Further genes annotated to more specific terms (169):
svp, Sulf1, ato, prd, Rh5, Abd-B, Doc3, H15, Wnt4, EcR, Met, gce, alien, toe, fend, fz3, side-VI, cact, ct, Ndg, rpr, spz5, Dll, puc, ftz,
dve, CG6867, lms, robo1, mspo, CycE, ago, CaMKII, CadN, Klp64D, Eaat2, vvl, TfAP-2, hid, ITP, crp, Nagk, cad, sr, Awh, htl, mir-965, bab2, Cdk1, Poxm,
heca, tj, mtSSB, unc-45, Eip93F, ATP7, shakB, Act57B, org-1, nau, tsh, trol, esg, spz, tey, dyl, Octbeta3R, cora, Tg, nub, repo, dsx, dl, caps, pnt,
zfh1, Kr, Ptx1, Ntan1, caup, NT1, unc-5, Con, gcm, mthl10, bab1, pk, l(3)H94, al, tnc, dpr10, kn, Myo31DF, NetB, betaTub60D, abd-A, Kap3, Ten-m, loco, rost,
Tl, CAP, gsb, Ilk, sd, Csp, rho, side-IV, Myo61F, lola, NetA, mirr, betaTub56D, dpp, TyrR, tau, moody, pinta, ci, drl, Dad, CG2765, Doc1, Crz, lz,
anox, Wnt5, Ip6k, B-H1, Appl, Octbeta1R, Dr, Octbeta2R, CG8066, TrpA1, Pax, gsb-n, Btk, slou, ninaG, fray, bon, Lnk, Jra, TyrRII, Rh6, ko, Mes2, tx, ap,
eve, Mp20, Doc2, Decay, btl, Drl-2, CG16798, Ama, pros, Nep4, nSyb, vg, salm, stan, eyg, hkb, bnl, Nos, dila

Structure: larval abdominal segment
Any abdominal segment of the larva.
Identifier: FBbt:00001747
Parent terms: is a abdominal segment; is a larval segment; part of larval abdomen
Child terms with annotated genes: histoblast nest (28); larval abdominal dorsal trichome (1); larval abdominal segment A1-7 (95); larval terminal segment (46); larval abdominal neuromere (23)
